GO term: microvillus assembly
Species: Mus musculus
Database: Gene Ontology annotations
Description: Formation of a microvillus, a thin cylindrical membrane-covered projection on the surface of a cell.
Identifier: GO:0030033
Parent terms: is a microvillus organization; is a plasma membrane bounded cell projection assembly
Child terms with annotated genes: microvillar actin bundle assembly (1)
Aspect: biological process
Evidence codes: IEA electronic annotation; IGI genetic interaction; IMP mutant phenotype; ISO sequence orthology

Genes annotated directly (6):
- Ezr (ezrin): involved in, ISO
- Mamdc4 (MAM domain containing 4): acts upstream of or within, IMP (occurs in enterocyte) PMID:29322087
- Rdx (radixin): acts upstream of or within, IMP PMID:12068294
- Myo1a (myosin IA): acts upstream of or within, IMP PMID:15758024
- Nherf1 (NHERF family PDZ scaffold protein 1): involved in, IEA; ISO
- Stx2 (syntaxin 2): involved in, ISO

Shown not to apply (3):
- Ezr : involved in, IGI with Pls1, Vil1 PMID:22114352
- Pls1 (plastin 1 (I-isoform)): involved in, IGI with Ezr, Vil1 PMID:22114352
- Vil1 (villin 1): involved in, IGI with Ezr, Pls1 PMID:22114352

Further genes annotated to more specific terms (1):
Espn
